Organism: Mus musculus
Source: Alliance of Genome Resources disease annotations
Evidence codes: IEA electronic annotation

Associated genes (1):
- Mecp2 (methyl CpG binding protein 2): implicated via orthology, IEA based on MECP2 (Hsa)

Disease: severe congenital encephalopathy due to MECP2 mutation
A brain disease characterized by severe neonatal encephalopathy, developmental delay, and microcephaly that has material basis in hemizygous mutation in the MECP2 gene on chromosome Xq28.
Identifier: DOID:0111932
Synonyms: MECP2-related severe neonatal encephalopathy; neonatal severe encephalopathy; neonatal severe encephalopathy due to MECP2 mutation; neonatal severe encephalopathy due to MECP2 mutations; severe neonatal-onset encephalopathy with microcephaly
Parent terms: is a X-linked recessive disease; is a physical disorder; is a X-Linked Intellectual Developmental Disorders
